Organism: Danio rerio
Source: FishEnrichr
Each entry lists genes linked to the term through PubMed papers that mention both.

## cell-cell adhesion
Genes: vclb, cdh1, flot2a, cdh5, vcla, flot1a, svep1, esama

## cell-cell junction maintenance
Genes: ctnna1, tal1, nsfa, stx16, akap12b, sox9b

## cellular pigment accumulation
Genes: vps18, frzb, lingo1b, 192346

## cellular response to UV
Genes: tp53, gja10b, gja9b, il1b, gja9a

## cellular response to growth factor stimulus
Genes: mir126a, kiss1, klf2a, il1b, gcgra, gcgrb, vegfaa

## cellular response to heat
Genes: gbx2, tp53, smyd1a, prdx1, hsp90aa1.2, hdac6

## cellular response to light stimulus
Genes: kiss1, vegfaa, il1b, nptx2a, gcgra, gcgrb, hcrt

## cellular response to nutrient levels
Genes: lepa, slc30a10, atp2c1, lepb, lepr

## central artery
Genes: reck, cxcr4a, vegfaa, gspt1l, cxcl12b

## central canal
Genes: sema4d, wnt2, sox11b, cntn2, mvp, wnt2bb

## central nervous system morphogenesis
Genes: fbl, rfng, sgca, hey1, notch3, rac3b

## central nervous system myelin formation
Genes: mbpa, tgfb1a, actr10, gle1, rtn4b

## central nervous system structural organization
Genes: fbl, rfng, sgca, hey1, notch3, rac3b

## central vein
Genes: reck, klf2a, klf2b, prox1a, vegfaa, itgb1a, aggf1

## central zone olfactory bulb
Genes: ptprfa, ntn1b, ntn1a, nrp1a, nrp2b

## cerebellar granule cell differentiation
Genes: 192346, cdh2, tp53, klf8, met

## cerebellum morphogenesis
Genes: met, gbx1, brd2a, tp53, prune2, klf8, gbx2

## cerebellum structural organization
Genes: met, gbx1, brd2a, tp53, prune2, klf8, gbx2

## chemoattractant activity
Genes: ntn1b, ntn1a, cxcl12a, meox1, gbp4, apln

## chemokine production
Genes: apela, vdra, mmp2, mmp9, gbp4, hoxc9a, cyp27b1, cxcl8a

## chloride transport
Genes: clcn2a, slc4a3, clcn2b, 192346, axin1, axin2, slc12a10.2, clcn2c

## chromosome condensation
Genes: 100148709, ube4b, ncapd2, top2b, ncaph, top2a

## chromosome organization
Genes: mkks, smarcc1a, rfng, sgca, rac3b

## ciliary zone
Genes: frzb, her4.2, ehd1b, dzip1l, ehd3, cc2d2a, rab8a

## ciliated olfactory receptor neuron
Genes: 192346, ntrk1, pvalb7, s100b, trpv4

## cilium movement involved in cell motility
Genes: gmnc, asic2, tapt1b, cc2d2a, rab8a

## cilium organization
Genes: lamb1a, nherf1a, cfap53, cc2d2a, rab8a, tmem67

## circulatory system process
Genes: serpine1, tp53, vegfaa, nkx2-5, notch1a, calr, pdgfra, wwtr1

## collagen biosynthetic process
Genes: col12a1a, vim, ctnnb1, otol1a, col12a1b

## collagen metabolic process
Genes: col12a1a, vim, ctnnb1, otol1a, col12a1b

## cone retinal bipolar cell
Genes: opn4.1, panx1a, entpd1, opn4xb, opn4a

## convergent extension involved in gastrulation
Genes: pou5f3, ptprub, esrra, ror2, lbx2, wnt11

## cranial ganglion
Genes: cad, fgf10a, fgf10b, fgf3

## cranial motor neuron
Genes: cyp26b1, pmm2, chd7, adarb1a, cdk5

## cranial nerve
Genes: cdkn1a, gsc, sox11a, sox11b, six6b, fgf4, rtn4b

## cranial nerve I
Genes: klf6a, nrp1a, nrp2b, klf7a, spred2b, galr2b

## cranial nerve development
Genes: gsc, sox11a, sox11b, six3a, rest, fgf4

## cranial neural crest
Genes: ptk2ab, 192346, shha, cyp26b1, dcaf7, gli1, hmgcs1, zic2a

## cranial neural crest cell
Genes: ptk2ab, 192346, shha, cyp26b1, dcaf7, gli1, hmgcs1, zic2a

## cystic duct
Genes: mt-co2, nek8, arl13b, tp53, cftr, nphp4, bcl2a, vhl


Collection: Phenotype GeneRIF
